Intracranial Embolism
Homo sapiens, Harmonizome dataset HuGE Navigator Gene-Phenotype Associations

Set type: phenotype
Association: gene-phenotype associations by automated GWAS curation
Measurement: genetic association by text-mining

Genes (10):
- ANKRD27 (ankyrin repeat domain 27)
- F13A1 (coagulation factor XIII A chain)
- F2 (coagulation factor II, thrombin)
- F5 (coagulation factor V)
- F7 (coagulation factor VII)
- GGCX (gamma-glutamyl carboxylase)
- ITGB3 (integrin subunit beta 3)
- MTAP (methylthioadenosine phosphorylase)
- MTHFR (methylenetetrahydrofolate reductase)
- SERPINE1 (serpin family E member 1)
